Acf (ATP-dependent chromatin assembly factor large subunit)
Drosophila melanogaster, TransmiR v3, ChIP-seq

Level 1: binding at a predicted promoter (128):
- dme-let-7
- dme-mir-10
- dme-mir-100
- dme-mir-1000
- dme-mir-1001
- dme-mir-1003
- dme-mir-1006
- dme-mir-1010
- dme-mir-1012
- dme-mir-1013
- dme-mir-1015
- dme-mir-1016
- dme-mir-10404
- dme-mir-11
- dme-mir-11182
- dme-mir-12
- dme-mir-125
- dme-mir-13b-2
- dme-mir-184
- dme-mir-190
- dme-mir-193
- dme-mir-2283
- dme-mir-2489
- dme-mir-2492
- dme-mir-2493
- dme-mir-2494
- dme-mir-2495
- dme-mir-2496
- dme-mir-2497
- dme-mir-2498
- dme-mir-2500
- dme-mir-2501
- dme-mir-275
- dme-mir-276a
- dme-mir-277
- dme-mir-278
- dme-mir-279
- dme-mir-281-1
- dme-mir-281-2
- dme-mir-283
- dme-mir-2a-1
- dme-mir-2a-2
- dme-mir-2b-2
- dme-mir-303
- dme-mir-304
- dme-mir-305
- dme-mir-306
- dme-mir-308
- dme-mir-310
- dme-mir-311
- dme-mir-312
- dme-mir-313
- dme-mir-315
- dme-mir-317
- dme-mir-318
- dme-mir-33
- dme-mir-34
- dme-mir-3641
- dme-mir-3642
- dme-mir-3643
- dme-mir-3644
- dme-mir-3645
- dme-mir-375
- dme-mir-4911
- dme-mir-4914
- dme-mir-4915
- dme-mir-4918
- dme-mir-4940
- dme-mir-4942
- dme-mir-4943
- dme-mir-4946
- dme-mir-4948
- dme-mir-4949
- dme-mir-4951
- dme-mir-4953
- dme-mir-4955
- dme-mir-4956
- dme-mir-4957
- dme-mir-4960
- dme-mir-4962
- dme-mir-4964
- dme-mir-4965
- dme-mir-4967
- dme-mir-4968
- dme-mir-4969
- dme-mir-4971
- dme-mir-4972
- dme-mir-4974
- dme-mir-4977
- dme-mir-4978
- dme-mir-4980
- dme-mir-4981
- dme-mir-4983
- dme-mir-4984
- dme-mir-4987
- dme-mir-7
- dme-mir-79
- dme-mir-87
- dme-mir-92a
- dme-mir-92b
- dme-mir-9370
- dme-mir-9372
- dme-mir-9374
- dme-mir-9375
- dme-mir-9377
- dme-mir-9379
- dme-mir-9380
- dme-mir-9382
- dme-mir-9384
- dme-mir-9388
- dme-mir-965
- dme-mir-966
- dme-mir-967
- dme-mir-980
- dme-mir-982
- dme-mir-988
- dme-mir-991
- dme-mir-992
- dme-mir-994
- dme-mir-995
- dme-mir-996
- dme-mir-997
- dme-mir-998
- dme-mir-999
- dme-mir-9b
- dme-mir-9c
- dme-mir-iab-4
- dme-mir-iab-8
